Gene set: sirt1
Organism: Homo sapiens
Source: Harmonizome dataset GeneRIF Biological Term Annotations
Set type: biological term
Association: gene-biological term associations from literature-supported statements describing functions of genes
Measurement: association by literature curation
sirtuin 1. This gene encodes a member of the sirtuin family of proteins, homologs to the yeast Sir2 protein. Members of the sirtuin family are characterized by a sirtuin core domain and grouped into four classes. The functions of human sirtuins have not yet been determined; however, yeast sirtuin proteins are known to regulate epigenetic gene silencing and suppress recombination of rDNA. Studies suggest that the human sirtuins may function as intracellular regulatory proteins with mono-ADP-ribosyltransferase activity. The protein encoded by this gene is included in class I of the sirtuin family. Alternative splicing results in multiple transcript variants. [provided by RefSeq, Dec 2008] (NCBI Entrez Gene Database, 23411)

Genes (188):
MIR486-1, RELA, PSEN1, PRKAA1, MST1, RPS6KB1, CTTN, PPARD, TNF, RPS19BP1, CDH1, PPARGC1A, NAMPT, NCF1, HRAS, TAL1, EP300, TP53, MMP9, MMP2, FOXP3, TIMP1, HDAC4, CHEK2, FOXO1,
PIK3R1, CREB1, PGAM1, BTRC, XPC, SLC13A3, CAMKK2, KAT5, MYC, XPA, CCAR2, PRKAB1, E2F3, MAPK9, SIRT6, SHC1, ICAM1, CASP3, MTOR, BAZ2A, DNMT1, APOE, MAT2B, NR1H4, FOXM1,
IL23A, MLH1, ELAVL4, MAP2K1, CLDN1, MIR142, MIR221, BCL2, FOXA2, IRS2, CSNK2A1, SREBF1, PTAFR, MIRLET7I, POU5F1, MAPK14, BRINP1, SIRT2, CCND1, MYB, EPO, PRKACA, IL17A, TDG, STAT3,
CFLAR, CREBBP, KAT2B, RETN, BCLAF1, DYRK1A, HIC1, SOD2, FOXL2, HIPK2, H2AX, SP1, H2AZ1, CDKN2A, BCL11A, MIR29C, MECOM, MCM10, EIF2A, CDK5, HIF1A, ESR1, CDK4, ATF4, MEN1,
ESRRG, AR, GAPDH, AIFM1, BCL11B, NOS3, MIR200A, ELAVL1, MIR204, PARP1, TNFRSF10B, IL1B, PDPK1, KAT8, CAT, MIR126, SUV39H1, MAOA, MEF2D, ABCB1, MIR486-2, NR1H3, PIP5K1C, PIAS4, PTGS2,
KSR1, MCC, SKI, HTT, HNF1A, TNFSF10, NBN, STRADA, VASH1, E2F1, MIR217, NR4A2, EPAS1, ENHO, THRB, CRNN, SOST, HSF1, MIR132, AKT1, COL2A1, PSME3, NR2E1, MAX, SIRT3,
TH, IL22, PPARG, GATA4, MAPK8, ERCC2, FHL2, MIR21, APEX1, CEBPA, PSMD10, XRCC6, FOXO3, F3, MIR181C, TIMP3, TERT, SNW1, PTPN1, XBP1, STK11, MIR222, RFX5, DYRK3, CREBZF,
CBX8, ZG16B, COL1A2, BNIP2, MIR34A, VDR, TLE1, CYP19A1, SIRT1, ACE2, WRN, EZH2, SETD7
